Buchnera aphidicola str. 5A (Acyrthosiphon pisum): curated Gene Ontology annotations
Source: UniProt-GOA
Evidence codes: ISS sequence or structural similarity

transaldolase activity (molecular function, GO:0004801)
- tal (Transaldolase): enables, ISS
